Capsaspora owczarzaki ATCC 30864: curated Gene Ontology annotations
Source: UniProt-GOA
Evidence codes: IDA direct assay; ISS sequence or structural similarity

chromosome (cellular component, GO:0005694)
- CAOG_004778 (Histone macroH2A1.1): located in, ISS

nucleus (cellular component, GO:0005634)
- CAOG_004778: located in, ISS

negative regulation of protein ADP-ribosylation (biological process, GO:0010836)
- CAOG_004778: involved in, IDA PMID:34887560

regulation of NAD metabolic process (biological process, GO:1902688)
- CAOG_004778: involved in, IDA PMID:34887560

ADP-D-ribose binding (molecular function, GO:0072570)
- CAOG_004778: enables, IDA PMID:34887560

ADP-D-ribose modification-dependent protein binding (molecular function, GO:0160002)
- CAOG_004778: enables, IDA PMID:34887560
